Organism: Homo sapiens
Source: Harmonizome dataset PFOCR Pathway Figure Associations 2024
Set type: pathway
Association: protein-pathway associations extracted from figures in published literature
Measurement: association by literature curation

Genes (7):
SMAD4 PTEN HRAS TGFBR2 SMAD2 SMAD3 TGFBR1

Gene set: PMC2758611__F6
Schematic presentation of the proposed TGFB signaling alteration that promotes HNSCC in mice (Pathway Figure Optical Character Recognition, )
Study: PMC2758611
Link: https://pfocr.wikipathways.org/figures/PMC2758611__F6.html
